# hypodermal muscle cell of larval abdomen

Organism: Drosophila melanogaster
Source: Alliance of Genome Resources curated wild-type expression

Any muscle cell (FBbt:00005074) that is part of some hypodermal muscle of larval abdomen (FBbt:00058500).

Genes expressed here (1):
- TyrRII (Tyramine receptor II): (third instar larval stage, in situ reporter) PMID:25743690

Further genes annotated to more specific terms (55):
Sulf1, bon, l(3)H94, Poxm, lms, drl, cact, mspo, Lnk, org-1, Wnt5, NetA, Con, side-IV, kn, Csp, NetB, slou, ago, nau, tey, htl, spz, eve, caps,
Ten-m, dl, side-VI, Wnt4, Drl-2, Pax, sd, rost, gsb-n, Ip6k, Mp20, dsx, Tl, fray, spz5, CG6867, dpp, shakB, Nep4, Ptx1, Kr, vg, unc-45, CaMKII, nSyb,
NT1, Act57B, mtSSB, ap, ko

Identifier: FBbt:00000681
Parent terms: is a embryonic/larval hypodermal muscle cell; part of hypodermal muscle of larval abdomen
Child terms with annotated genes: hypodermal muscle cell of larval abdominal 8 (2); terminal oblique muscle cell (1); gut suspension muscle cell (1); hypodermal muscle cell of A1-7 (56)
